# macrophage migration inhibitory factor signaling pathway

Organism: Homo sapiens
Source: Gene Ontology annotations
Aspect: biological process
Evidence codes: IEA electronic annotation

The series of molecular signals initiated by macrophage migration inhibitory factor binding to its receptor on the surface of a target cell, and ending with the regulation of a downstream cellular process, e.g. transcription.

Genes annotated directly (1):
- CD74 (CD74 molecule): involved in, IEA

Identifier: GO:0035691
Synonyms: macrophage migration inhibitory factor signalling pathway; MIF signaling pathway
Parent terms: is a cytokine-mediated signaling pathway
